Phenotype: corneal endothelium
Species: Danio rerio
Database: ZFIN single-gene phenotypes, by affected structure or process
Description: Epithelium that is the innermost layer of the cornea and is comprised of a monolayer of polygonal cells.
Identifier: ZFA:0001687
Parent terms: is a anatomical entity; is a epithelium; part of cornea
Aspect: zebrafish anatomy

Genes whose perturbation gives this phenotype (4):
- crb2b (crumbs cell polarity complex component 2b): (increased thickness) crb2b<cbg16/cbg16> ZDB-PUB-200129-5
- aldh1a2 (aldehyde dehydrogenase 1 family, member A2): (absent) WT + MO1-aldh1a2 + MO4-tp53 ZDB-PUB-111130-16
- pax6b (paired box 6b): (malformed) pax6b<tq253a/tq253a> ZDB-PUB-150219-1
- pitx2 (paired-like homeodomain 2): (disorganized) pitx2<mw709/mw709> ZDB-PUB-180306-7; (increased thickness) pitx2<mw709/mw709> ZDB-PUB-180306-7; (morphology) pitx2<mw709/mw709> ZDB-PUB-180306-7; 2 more
